# cerebellar granular layer morphogenesis

Organism: Mus musculus
Source: Gene Ontology annotations
Aspect: biological process
Evidence codes: IMP mutant phenotype

The process in which the anatomical structure of the cerebellar granular layer is generated and organized. The granular layer is the innermost layer of the cerebellar cortex. This layer contains densely packed small neurons, mostly granule cells. Some Golgi cells are found at the outer border. Granule neurons send parallel fibers to the upper molecular layer, where they synapse with Purkinje cell dendrites. Mossy fibers from the pontine nuclei in the white matter synapse with granule cell axons, Golgi cell axons and unipolar brush interneuron axons at cerebellar glomeruli in the granule cell layer.

Genes annotated directly (1):
- Serpine2 (serine (or cysteine) peptidase inhibitor, clade E, member 2): acts upstream of or within, IMP PMID:17409116

Further genes annotated to more specific terms (14):
- Atp2b2 (ATPase, Ca++ transporting, plasma membrane 2)
- Cbln1 (cerebellin 1 precursor protein)
- Ccdc134 (coiled-coil domain containing 134)
- Grid2 (glutamate receptor, ionotropic, delta 2)
- Igsf3 (immunoglobulin superfamily, member 3)
- Kif14 (kinesin family member 14)
- Kndc1 (kinase non-catalytic C-lobe domain (KIND) containing 1)
- Nav2 (neuron navigator 2)
- Nfix (nuclear factor I/X)
- Nrxn1 (neurexin I)
- Ophn1 (oligophrenin 1)
- Prox1 (prospero homeobox 1)
- Ulk1 (unc-51 like kinase 1)
- Wnt7a (WNT family member 7A)

Identifier: GO:0021683
Parent terms: is a anatomical structure morphogenesis; part of cerebellar granular layer development; part of cerebellar cortex morphogenesis
Child terms with annotated genes: cerebellar granular layer formation (13); cerebellar granular layer structural organization (1)
